ARSJ (Homo sapiens): relations recorded in curated interaction databases

ARSJ interacts with JUN (IntAct) [PMID 25609649]; KRT31 (BioGRID) [PMID 25416956]; TOP3B (BioGRID) [PMID 35748872]; TRAF1 (BioGRID) [PMID 25416956]; TRAF2 (BioGRID) [PMID 25416956]; ZMIZ2 (BioGRID) [PMID 25416956].